Organism: Sus scrofa
Source: Gene Ontology annotations
Aspect: biological process
Evidence codes: IBA biological aspect of ancestor; IEA electronic annotation

Genes annotated directly (5):
- ADCY10 (adenylate cyclase 10): involved in, IEA
- CCDC40 (coiled-coil domain 40 molecular ruler complex subunit): involved in, IEA
- DNAAF2 (dynein axonemal assembly factor 2): involved in, IBA
- DNAAF4 (dynein axonemal assembly factor 4): involved in, IBA
- SPAG17 (sperm associated antigen 17): involved in, IBA

Further genes annotated to more specific terms (3):
DNAAF11, RFX3, ODAD4

GO term: epithelial cilium movement involved in extracellular fluid movement
The directed, self-propelled movement of cilia of epithelial cells. Depending on the type of cell, there may be one or many cilia per cell. This movement is usually coordinated between many epithelial cells, and serves to move extracellular fluid.
Identifier: GO:0003351
Parent terms: is a cilium movement; is a extracellular transport; is a microtubule-based transport
Child terms with annotated genes: epithelial cilium movement involved in determination of left/right asymmetry (4); mucociliary clearance (1)
